Organism: Caenorhabditis elegans
Source: Gene Ontology annotations
Aspect: biological process
Evidence codes: IBA biological aspect of ancestor

Genes annotated directly (3):
- exos-7 (Ribosomal RNA-processing protein 42): involved in, IBA
- exos-8 (Ribosomal RNA-processing protein 43): involved in, IBA
- exos-9 (Exosome complex component RRP45): involved in, IBA

GO term: U5 snRNA 3'-end processing
Any process involved in forming the mature 3' end of a U5 snRNA molecule.
Identifier: GO:0034476
Synonyms: U5 snRNA 3' end processing
Parent terms: is a snRNA 3'-end processing
